Gene list: LYNCH SYNDROME
Species: Homo sapiens
Database: Enrichr library ClinVar 2025
Set type: genes associated with a disease
Resource: https://www.ncbi.nlm.nih.gov/clinvar/

Genes (14):
EIF2B2 EPCAM FBXO11 MLH1 MLH3 MSH2 MSH6 MUTYH NPHP4 PALB2 PMS1 PMS2 RB1 RPS20
